Organism: Homo sapiens
Source: Enrichr library Rummagene signatures
Set type: gene sets mined from supplementary tables of open-access papers
Resource: https://rummagene.com/

Labelled up (133):
- ADAMTSL3 (ADAMTS like 3)
- ADRB2 (adrenoceptor beta 2)
- AFF4 (ALF transcription elongation factor 4)
- AMIGO3 (adhesion molecule with Ig like domain 3)
- ARHGAP17 (Rho GTPase activating protein 17)
- ARHGAP42 (Rho GTPase activating protein 42)
- ARHGAP5 (Rho GTPase activating protein 5)
- ARRDC4 (arrestin domain containing 4)
- ATP7A (ATPase copper transporting alpha)
- AVEN (apoptosis and caspase activation inhibitor)
- BAZ2A (bromodomain adjacent to zinc finger domain 2A)
- BCL2 (BCL2 apoptosis regulator)
- BHLHE41 (basic helix-loop-helix family member e41)
- BMPR1A (bone morphogenetic protein receptor type 1A)
- CAST (calpastatin)
- CD180 (CD180 molecule)
- CDC14A (cell division cycle 14A)
- CDC25B (cell division cycle 25B)
- CDK12 (cyclin dependent kinase 12)
- CDV3 (CDV3 homolog)
- CRTC3 (CREB regulated transcription coactivator 3)
- CSF1 (colony stimulating factor 1)
- CTDSP2 (CTD small phosphatase 2)
- CYB5R4 (cytochrome b5 reductase 4)
- DCP1A (decapping mRNA 1A)
- EIF2B5 (eukaryotic translation initiation factor 2B subunit epsilon)
- ELK4 (ETS transcription factor ELK4)
- ENAH (ENAH actin regulator)
- EPC1 (enhancer of polycomb 1)
- FAM91A1 (family with sequence similarity 91 member A1)
- FERMT2 (FERM domain containing kindlin 2)
- FGF2 (fibroblast growth factor 2)
- FGFR1 (fibroblast growth factor receptor 1)
- FNDC3B (fibronectin type III domain containing 3B)
- FOXO1 (forkhead box O1)
- FSTL1 (follistatin like 1)
- FUBP1 (far upstream element binding protein 1)
- G0S2 (G0/G1 switch 2)
- GABPA (GA binding protein transcription factor subunit alpha)
- GATAD2A (GATA zinc finger domain containing 2A)
- GNA13 (G protein subunit alpha 13)
- GNAI3 (G protein subunit alpha i3)
- GPN1 (GPN-loop GTPase 1)
- HDGF (heparin binding growth factor)
- HIPK3 (homeodomain interacting protein kinase 3)
- HMBOX1 (homeobox containing 1)
- HNRNPA2B1 (heterogeneous nuclear ribonucleoprotein A2/B1)
- IGF1R (insulin like growth factor 1 receptor)
- IGF2R (insulin like growth factor 2 receptor)
- IKBKB (inhibitor of nuclear factor kappa B kinase subunit beta)
- IRAK2 (interleukin 1 receptor associated kinase 2)
- ITPRIPL2 (ITPRIP like 2)
- KCNE4 (potassium voltage-gated channel subfamily E regulatory subunit 4)
- KDSR (3-ketodihydrosphingosine reductase)
- KHNYN (KH and NYN domain containing)
- LATS2 (large tumor suppressor kinase 2)
- LCOR (ligand dependent nuclear receptor corepressor)
- LRP6 (LDL receptor related protein 6)
- LRRC58 (leucine rich repeat containing 58)
- MAFK (MAF bZIP transcription factor K)
- MED1 (mediator complex subunit 1)
- MTMR11 (myotubularin related protein 11)
- MTMR3 (myotubularin related protein 3)
- MYO1C (myosin IC)
- NBEAL1 (neurobeachin like 1)
- NFATC2 (nuclear factor of activated T cells 2)
- NFATC3 (nuclear factor of activated T cells 3)
- NHLRC2 (NHL repeat containing 2)
- NOTCH2 (notch receptor 2)
- NUFIP2 (nuclear FMR1 interacting protein 2)
- OTUD4 (OTU deubiquitinase 4)
- PAK2 (p21 (RAC1) activated kinase 2)
- PCGF5 (polycomb group ring finger 5)
- PDLIM5 (PDZ and LIM domain 5)
- PIM1 (Pim-1 proto-oncogene, serine/threonine kinase)
- PIM3 (Pim-3 proto-oncogene, serine/threonine kinase)
- PLSCR4 (phospholipid scramblase 4)
- PNRC2 (proline rich nuclear receptor coactivator 2)
- PPM1D (protein phosphatase, Mg2+/Mn2+ dependent 1D)
- PPP2R1B (protein phosphatase 2 scaffold subunit Abeta)
- PPT2 (palmitoyl-protein thioesterase 2)
- PRPF38A (pre-mRNA processing factor 38A)
- PSAT1 (phosphoserine aminotransferase 1)
- RAB9A (RAB9A, member RAS oncogene family)
- RAF1 (Raf-1 proto-oncogene, serine/threonine kinase)
- RASSF8 (Ras association domain family member 8)
- RBBP6 (RB binding protein 6, ubiquitin ligase)
- RBM6 (RNA binding motif protein 6)
- RNF213 (ring finger protein 213)
- RNF217 (ring finger protein 217)
- ROCK1 (Rho associated coiled-coil containing protein kinase 1)
- RYBP (RING1 and YY1 binding protein)
- SALL1 (spalt like transcription factor 1)
- SAMD4A (sterile alpha motif domain containing 4A)
- SESN2 (sestrin 2)
- SLC10A7 (solute carrier family 10 member 7)
- SLC5A3 (solute carrier family 5 member 3)
- SLC7A1 (solute carrier family 7 member 1)
- SLC7A2 (solute carrier family 7 member 2)
- SMAD5 (SMAD family member 5)
- SNX33 (sorting nexin 33)
- SOCS6 (suppressor of cytokine signaling 6)
- SPEN (spen family transcriptional repressor)
- SRCAP (Snf2 related CREBBP activator protein)
- SRGAP1 (SLIT-ROBO Rho GTPase activating protein 1)
- SRSF10 (serine and arginine rich splicing factor 10)
- STAG1 (STAG1 cohesin complex component)
- STK33 (serine/threonine kinase 33)
- STK38 (serine/threonine kinase 38)
- SWAP70 (switching B cell complex subunit SWAP70)
- TCF3 (transcription factor 3)
- TEAD1 (TEA domain transcription factor 1)
- TGFBR3 (transforming growth factor beta receptor 3)
- TLE4 (TLE family member 4, transcriptional corepressor)
- TNFSF13B (TNF superfamily member 13b)
- TNPO1 (transportin 1)
- TP53INP1 (tumor protein p53 inducible nuclear protein 1)
- TPT1 (tumor protein, translationally-controlled 1)
- TPT1P8 (TPT1 pseudogene 8)
- TRAM1 (translocation associated membrane protein 1)
- TRIP10 (thyroid hormone receptor interactor 10)
- USP6NL (USP6 N-terminal like)
- VAT1 (vesicle amine transport 1)
- WDFY2 (WD repeat and FYVE domain containing 2)
- YAP1 (Yes1 associated transcriptional regulator)
- YOD1 (YOD1 deubiquitinase)
- ZBTB20 (zinc finger and BTB domain containing 20)
- ZC3H11A (zinc finger CCCH-type containing 11A)
- ZC3H11B (zinc finger CCCH-type containing 11B)
- ZCCHC2 (zinc finger CCHC-type containing 2)
- ZHX1 (zinc fingers and homeoboxes 1)
- ZNF436 (zinc finger protein 436)
- ZNF532 (zinc finger protein 532)

Set: PMC6208843-12035 2018 1032 MOESM5 ESM.xlsx-UP DOWN targets-Up-regulated Targets
Study: PMC6208843
